Relations of Homo sapiens KRT26 in curated interaction databases, through Pathway Commons

KRT26 interacts with BLOC1S2 (IntAct/BioGRID) [PMID 32296183]; CCDC146 (IntAct/BioGRID) [PMID 32296183]; FAM86C1P (IntAct/BioGRID) [PMID 32296183]; HEXIM1 (BioGRID) [PMID 29845934]; HGS (IntAct/BioGRID) [PMID 32296183]; KIFC3 (IntAct/BioGRID) [PMID 32296183]; KRT1 (IntAct/BioGRID) [PMID 32296183]; KRT3 (IntAct/BioGRID) [PMID 32296183]; KRT6A (IntAct/BioGRID) [PMID 32296183]; KRT6C (IntAct/BioGRID) [PMID 32296183]; KRT71 (IntAct/BioGRID) [PMID 32296183]; KRT74 (IntAct/BioGRID) [PMID 32296183]; KRT75 (IntAct/BioGRID) [PMID 32296183]; KRT81 (IntAct/BioGRID) [PMID 32296183]; KRT85 (IntAct/BioGRID) [PMID 32296183]; LARP7 (BioGRID) [PMID 29845934]; MCCD1 (IntAct/BioGRID) [PMID 32296183]; MEPCE (BioGRID) [PMID 29845934]; PDLIM7 (IntAct) [PMID 28514442]; RNF123 (BioGRID) [PMID 29676528]; SLC19A1 (IntAct/BioGRID) [PMID 32296183]; SNAPIN (IntAct/BioGRID) [PMID 32296183]; SUOX (IntAct/BioGRID) [PMID 32296183]; TMCO1 (IntAct) [PMID 32296183]; TRIB3 (IntAct/BioGRID) [PMID 32296183].
KRT26 interacts with TXLNB (IntAct/BioGRID) [PMID 32296183]; UCHL5 (BioGRID) [PMID 21800051]; USHBP1 (IntAct/BioGRID) [PMID 32296183]; WASHC1 (BioGRID) [PMID 32296183].